spinal muscular atrophy with lower extremity predominant 2B
Caenorhabditis elegans, Alliance of Genome Resources disease annotations

A spinal muscular atrophy with lower extremity predominance that is characterized by decreased fetal movements and are congenital contractures consistent with arthrogryposis multiplex congenita and that has material basis in heterozygous mutation in the BICD2 gene on chromosome 9q22.

Identifier: DOID:0070350
Synonyms: SMALED2B; spinal muscular atrophy, lower extremity-predominant, 2B, autosomal dominant; spinal muscular atrophy, lower extremity-predominant, 2B, prenatal onset, autosomal dominant; spinal muscular atrophy with lower extremity predominance 2B; spinal muscular atrophy with predominant lower extremity 2B
Parent terms: is a spinal muscular atrophy with lower extremity predominant
Evidence codes: IEA electronic annotation

Associated genes (1):
- bicd-1 (Protein bicaudal D homolog): implicated via orthology, IEA based on BICD2 (Hsa)
